Organism: Homo sapiens
Source: Harmonizome dataset CTD Gene-Chemical Interactions
Set type: chemical
Association: gene-chemical associations by manual literature curation
Measurement: association by literature curation

Genes (48):
ALB, CCL11, CCL17, CCL2, CCL4, CCL5, CD4, CSF2, CXCL2, CXCL8, CYP1A1, EGFR, GSTM1, GSTP1, HDC, HLA-DQB1, HRH1, ICAM1, IFNG, IL10, IL12B, IL13, IL17A, IL1A, IL1B,
IL2, IL3, IL4, IL5, IL6, MAPK1, MAPK3, MMP9, NAT1, NAT2, NGF, NOS2, NOS3, PPARG, PTEN, RELA, SULT1A1, TAC1, TGFB1, TIMP1, TNF, VCAM1, VEGFA

Gene list: Toluene 2,4-Diisocyanate
A toluene meta-diisocyanate in which the isocyanato groups are at positions 2 and 4 relative to the methyl group on the benzene ring. (Chemical Entities of Biological Interest Ontology, CHEBI_53556)
Link: http://ctdbase.org/detail.go?type=chem&acc=D014051
